Gene set: RPMI 8226
Species: Homo sapiens
Database: Enrichr library NCI-60 Cancer Cell Lines
Set type: genes highly expressed in a cancer cell line relative to other lines
Resource: http://biogps.org/downloads/

Genes (452):
AARSD1, ABCG2, ABHD14A, ABHD3, ACO2, ACSL6, ACTL8, ADAM15, ADAM23, ADAMTS7, ADARB1, ADCY7, ADTRP, AGPAT3, AK2, ALDOB, ALDOC, ALG3, ANKRD12, AP4S1, ARFGAP2, ARHGAP4, ARHGAP45, ARHGEF3, ARID5A,
ARIH1, ARPC5L, ARPP19, ATF6B, ATP13A1, ATP6V0B, ATRN, AZGP1, B3GAT1, B3GAT3, BAZ2A, BBLN, BCL2, BCL2L11, BLNK, BLVRA, BSCL2, BST2, BTG2, BTN3A1, BTN3A2, BTN3A3, BUD23, C3AR1, CACFD1,
CACNG3, CALCRL, CALML3, CAMKMT, CAPN10, CARMIL1, CASP10, CASP8, CCND2, CCR1, CCR2, CD28, CD300A, CD320, CD33, CD38, CD8B, CDK14, CDK2AP2, CDKN1C, CDV3, CDYL, CEACAM21, CEACAM5, CEP63,
CHRM3, CHST12, CHST15, CHST8, CLEC7A, CLIC2, CLPX, CNDP2, CNKSR2, CNMD, COBL, COMMD4, COPE, CORO7, CPNE3, CREG1, CRHR2, CRYBB1, CSF2RB, CSK, CTSS, CX3CR1, CXCL12, CXCL9, CXXC4,
CYBA, CYBB, CYFIP2, CYP2A6, CYP2C9, CYTH1, DCAF8, DDN, DDOST, DDX11, DDX28, DDX31, DDX51, DENND4A, DEPTOR, DHCR7, DIMT1, DKFZP586I1420, DNAJC10, DNAJC4, DPM2, DUSP22, EDA, EDEM3, EEF2KMT,
EGFL7, ELAC1, ELL, EML3, ENDOG, EPB41, EVI2A, EVI2B, FADS2, FAM174B, FAM86C1P, FBXL8, FCER2, FCMR, FGF22, FKBP11, FKBP2, FKBP8, FLI1, FOXO3, FOXP3, FRAS1, FRMD8, FSTL4, FXR1,
G6PC3, GAB1, GALK2, GANAB, GAS6, GATD3, GFOD2, GGT1, GGTLC1, GMDS, GNMT, GPAA1, GPD1, GPLD1, GPX7, HAP1, HCLS1, HDAC5, HIBCH, HLA-G, HSD17B8, ICAM2, ICAM3, IDH2, IFNA1,
IGHA1, IGKV1D-13, IGL, IGLJ3, IGLL3P, IGLV1-44, IL10RA, IL16, IL3RA, INO80B, INPP4A, INSIG1, INTS5, IQGAP2, IQSEC1, IRF2, IRF4, ITFG2, ITGB7, ITM2C, IZUMO4, JAKMIP2, JCHAIN, KCNK12, KCNMB2,
KCTD12, KDM3A, KIAA0040, KIAA0930, KLK1, KMO, KRT15, KRT86, LAIR1, LAPTM5, LCP2, LCT, LDLRAP1, LEFTY2, LGMN, LILRA2, LIME1, LMAN1, LMAN2, LMBRD1, LOC100287008, LOC100290557, LOC100293440, LOC284244, LOC91316,
LRCH4, LRRN2, LSP1, LSS, LTF, LY86, MACO1, MACROD1, MAF, MAL, MAN2C1, MAP3K1, MAPK3, MAST4, MDC1, MECR, MEF2C, MFNG, MFSD1, MINDY1, MNX1, MRM1, MRPS18B, MYC, MYCBP,
MYDGF, MYLIP, MYO5A, MYO7A, MZB1, N4BP2L1, NAA80, NADK, NCF4, NCKAP1L, NDUFV2, NLGN1, NOS1AP, NPDC1, NSMF, NTN3, NUP210, NXF3, NXPH4, OFD1, OGDH, OGT, ORAI2, OS9, PAAF1,
PAIP2B, PAN2, PAPPA2, PAQR4, PARVB, PCOLCE2, PCP4, PCYOX1L, PDCD1, PDE4A, PDIA2, PDIA4, PDIA6, PDK1, PHLPP1, PHYHIP, PIEZO2, PIGN, PIK3CA, PIK3R5, PIM2, PLA2G15, PLCL2, PMS2P1, PMVK,
POLD2, POU2AF1, PPIB, PPM1H, PPP1R37, PQBP1, PRAMEF11, PRAMEF12, PRDM5, PRDX4, PREB, PRKCSH, PRMT2IP, PROP1, PRRC2B, PRSS2, PTP4A3, PTPN18, PUS7, PVALB, QTRT1, RAB36, RABEP2, RABGAP1L, RAPGEF1,
RARA, RARB, RASA3, RASAL1, RASSF4, RBBP9, RBM19, RBM38, RECQL5, REPIN1, RERE, REX1BD, RFPL3, RFX7, RGL1, RHBDF2, RNASE6, RNF10, RNF208, RPL22, RPN1, RRBP1, RUBCN, RWDD2B, SAFB2,
SARDH, SCAMP2, SCARB1, SCUBE3, SEC23B, SELP, SELPLG, SERP1, SETBP1, SF3A2, SFTPA2, SGF29, SH3BP5, SH3GLB2, SIAH2, SIGLEC7, SLC16A10, SLC19A1, SLC25A20, SLC29A1, SLC2A6, SLC33A1, SLC37A4, SLC43A3, SLCO3A1,
SMARCA2, SMG7, SMPD3, SMYD3, SNCAIP, SND1, SNN, SNTB2, SPCS1, SPI1, SPSB3, SREBF2, SRM, SRPRB, SSR1, SSR4, ST14, ST3GAL6, ST6GALNAC4, ST8SIA4, STARD8, STS, STX5, SYNDIG1, SYNE3,
TAC3, TAPBP, TAPBPL, TBC1D13, TBC1D9, TBL1XR1, TCF4, TCN2, TENT5C, TEX14, THEMIS2, TKFC, TLX1, TMEM258, TMEM63A, TMEM80, TMT1A, TNFAIP8, TNFRSF17, TNFRSF1B, TNFRSF25, TNNT3, TPCN1, TPD52, TRADD,
TRAPPC9, TRPA1, TSR3, TYMP, UBA5, UBE4B, UCHL5, UNC93B1, USP7, VARS1, VEGFB, VIPR2, VOPP1, VPS13B, VPS51, VRK3, WAS, WDTC1, WHRN, XBP1, XK, ZBTB38, ZDHHC14, ZER1, ZFP36L2,
ZNF639, ZNF91
